GO term: cell adhesion mediated by integrin
Species: Danio rerio
Database: Gene Ontology annotations
Description: The attachment of a cell, either to another cell or to an underlying substrate such as the extracellular matrix, via an integrin, a heterodimeric adhesion receptor formed by the non-covalent association of particular alpha and beta subunits.
Identifier: GO:0033627
Synonyms: cell adhesion mediated by integrin complex
Parent terms: is a cell adhesion
Aspect: biological process
Evidence codes: IBA biological aspect of ancestor; IDA direct assay; IEA electronic annotation

Genes annotated directly (2):
- itgb6 (integrin subunit beta 6): involved in, IBA; IEA
- sdc4 (syndecan 4): acts upstream of or within, IDA PMID:18753130

Genes annotated directly: involved in, IBA (6):
emilin1a, itgb1a, itgb2, itgb5, mmrn2a, vtnb
